# positive regulation of cell adhesion molecule production

Organism: Mus musculus
Source: Gene Ontology annotations
Aspect: biological process
Evidence codes: ISO sequence orthology

Any process that increases the rate, frequency or extent of cell adhesion molecule production. Cell adhesion molecule production is the appearance of a cell adhesion molecule as a result of its biosynthesis or a decrease in its catabolism.

Genes annotated directly (2):
- Crebbp (CREB binding protein): involved in, ISO
- Glrx (glutaredoxin): involved in, ISO

Identifier: GO:0060355
Parent terms: is a positive regulation of cellular process; is a regulation of cell adhesion molecule production
Regulates: positively regulates cell adhesion molecule production
